microRNA set: amide catabolic process (GO:0043605)
Species: Homo sapiens
Database: miEAA, GO Annotations indirect mature

microRNAs (1):
- hsa-miR-224-5p
